DNA damage response
Escherichia coli K-12, Gene Ontology annotations

Any process that results in a change in state or activity of a cell (in terms of movement, secretion, enzyme production, gene expression, etc.) as a result of a stimulus indicating damage to its DNA from environmental insults or errors during metabolism.

Identifier: GO:0006974
Synonyms: cellular DNA damage response; cellular response to DNA damage stimulus; response to genotoxic stress
Parent terms: is a cellular response to stress
Child terms with annotated genes: DNA repair (90); DNA damage tolerance (8); SOS response (29)
Aspect: biological process
Evidence codes: EXP inferred from experiment; IBA biological aspect of ancestor; IDA direct assay; IEA electronic annotation; IEP expression pattern; IGI genetic interaction; IMP mutant phenotype

Genes annotated directly (208):
- cobU: acts upstream of or within, IEP PMID:11967071
- blc: acts upstream of or within, IEP PMID:11967071
- umuD: involved in, IEP PMID:10760155; IEP PMID:10760165
- purD (phosphoribosylamine--glycine ligase): acts upstream of or within, IEP PMID:11967071
- symE: acts upstream of or within, IEP PMID:10760155
- ybiJ: acts upstream of or within, IEP PMID:11967071
- elaB: acts upstream of or within, IEP PMID:11967071 | involved in, IBA
- dhaK (dihydroxyacetone kinase subunit K): acts upstream of or within, IEP PMID:11967071
- yqiJ: acts upstream of or within, IEP PMID:11967071
- yqgF (ribonuclease H-like domain-containing nuclease): acts upstream of or within, EXP PMID:26774489
- ruvC: involved in, IEA
- malF: acts upstream of or within, IEP PMID:11967071
- yeaD: acts upstream of or within, IEP PMID:11967071
- flgI: acts upstream of or within, IEP PMID:11967071
- mutM: acts upstream of or within, IDA PMID:1731864
- ydjM: acts upstream of or within, IEP PMID:10760155
- tisB: acts upstream of or within, IEP PMID:10760155
- purA: acts upstream of or within, IEP PMID:11967071
- gadW: acts upstream of or within, IEP PMID:11967071
- yciT: acts upstream of or within, IEP PMID:11967071
- idi: acts upstream of or within, IEP PMID:11967071
- mglA: acts upstream of or within, IEP PMID:11967071
- ykfG: acts upstream of or within, IEP PMID:30857727
- entS: acts upstream of or within, IMP PMID:20128927
- yhaC: acts upstream of or within, IEP PMID:11967071
- hprS: involved in, IEP PMID:11967071
- hyfC: acts upstream of or within, IEP PMID:11967071
- yhfW: involved in, IBA
- recX: acts upstream of or within, IEP PMID:12427742
- yibA: acts upstream of or within, IMP PMID:20128927
- lexA: acts upstream of or within, IMP PMID:2834329 | involved in, IEA
- mmuM: acts upstream of or within, IEP PMID:11967071
- ydjH: involved in, IBA
- ada: involved in, IEP PMID:2982792
- fumB: acts upstream of or within, IEP PMID:11967071
- gntR: acts upstream of or within, IEP PMID:11967071
- uxuA: acts upstream of or within, IEP PMID:11967071
- glpK: acts upstream of or within, IEP PMID:11967071
- sulA: acts upstream of or within, IEP PMID:11967071 | involved in, IEA
- hokE: acts upstream of or within, IEP PMID:10760155
- deoD: acts upstream of or within, IEP PMID:11967071
- narY: acts upstream of or within, IEP PMID:11967071
- nikE: acts upstream of or within, IEP PMID:11967071
- yceK: acts upstream of or within, IEP PMID:11967071
- glgX: acts upstream of or within, IEP PMID:11967071
- yfbU: acts upstream of or within, IEP PMID:11967071; IMP PMID:19282968
- hupA: acts upstream of or within, IEP PMID:11967071
- ydiQ: acts upstream of or within, IEP PMID:11967071
- fsr: acts upstream of or within, IEP PMID:11967071
- lldR: acts upstream of or within, IEP PMID:11967071
- dinD: acts upstream of or within, IEP PMID:11967071
- yjeI: acts upstream of or within, IEP PMID:11967071
- yciF: acts upstream of or within, IEP PMID:11967071
- nagE: acts upstream of or within, IEP PMID:11967071
- dctA: acts upstream of or within, IEP PMID:11967071
- recF: involved in, IEA
- yjiA: acts upstream of or within, IEP PMID:11967071
- fdoI (formate dehydrogenase O subunit gamma): acts upstream of or within, IEP PMID:11967071
- yebK: acts upstream of or within, IEP PMID:11967071
- nanQ: acts upstream of or within, IEP PMID:11967071
- ykfM: acts upstream of or within, IMP PMID:20128927
- ybcM (putative DNA-binding transcriptional regulator): acts upstream of or within, IMP PMID:20128927
- rfbX: acts upstream of or within, IMP PMID:20128927
- proQ: acts upstream of or within, IMP PMID:23308060
- treC: acts upstream of or within, IEP PMID:11967071
- efeB: acts upstream of or within, IEP PMID:11967071
- nadE: acts upstream of or within, IEP PMID:11967071
- cho: acts upstream of or within, IEP PMID:10760155
- yehB: acts upstream of or within, IEP PMID:11967071
- ygjK: acts upstream of or within, IEP PMID:11967071
- oxyR: acts upstream of or within, IEP PMID:11967071
- recD: acts upstream of or within, IDA PMID:1618858 | involved in, IBA
- recA: acts upstream of or within, IEP PMID:10760155; IEP PMID:11967071 | involved in, IEA
- yraJ: acts upstream of or within, IEP PMID:11967071
- ybiX: acts upstream of or within, IEP PMID:11967071 | involved in, IBA
- adhP: acts upstream of or within, IEP PMID:11967071
- rfbC: acts upstream of or within, IMP PMID:20128927
- aidB: acts upstream of or within, IEP PMID:6330740
- recQ: acts upstream of or within, IGI with recB, recC, sbcB, sbcC PMID:7868608
- lldP: acts upstream of or within, IEP PMID:11967071
- glcD: acts upstream of or within, IEP PMID:11967071
- cpdB: acts upstream of or within, IEP PMID:11967071
- paoC: acts upstream of or within, IEP PMID:11967071
- ycjU: acts upstream of or within, IMP PMID:20128927
- ydhQ: acts upstream of or within, IEP PMID:11967071
- gadX: acts upstream of or within, IEP PMID:11967071
- sbmC: acts upstream of or within, IEP PMID:11967071
- yggE: acts upstream of or within, IEP PMID:18800193 | involved in, IBA
- emrK: acts upstream of or within, IMP PMID:20128927
- eutN: acts upstream of or within, IEP PMID:11967071
- glxR: acts upstream of or within, IEP PMID:11967071
- rnt: involved in, IMP PMID:24594808
- mutS: involved in, IEP PMID:11967071
- udp: acts upstream of or within, IEP PMID:11967071
- dhaM: acts upstream of or within, IEP PMID:11967071
- htpG: acts upstream of or within, IEP PMID:11967071 | involved in, IBA
- solA: acts upstream of or within, IEP PMID:11967071
- rcnB: acts upstream of or within, IEP PMID:11967071
- rutE: acts upstream of or within, IEP PMID:11967071
- hisA: acts upstream of or within, IEP PMID:11967071
- pdeD: acts upstream of or within, IEP PMID:11967071
- alkA: acts upstream of or within, IMP PMID:3536857
- yjiM: acts upstream of or within, IEP PMID:11967071
- bsmA: acts upstream of or within, IEP PMID:11967071
- fdoG: acts upstream of or within, IEP PMID:11967071
- puuP: acts upstream of or within, IEP PMID:11967071
- mlaB: acts upstream of or within, IMP PMID:20128927 | involved in, IBA
- pflA: acts upstream of or within, IEP PMID:11967071
- deoB: acts upstream of or within, IEP PMID:11967071 | involved in, IBA
- deoA: acts upstream of or within, IEP PMID:11967071
- dnaN: acts upstream of or within, IEP PMID:11967071
- iraD: acts upstream of or within, IEP PMID:18383615 | involved in, IEA
- yjiX (PF04328 family protein YjiX): acts upstream of or within, IEP PMID:11967071
- gsiB: acts upstream of or within, IEP PMID:11967071
- purN: acts upstream of or within, IEP PMID:11967071
- ybhR: acts upstream of or within, IEP PMID:11967071
- paaJ: acts upstream of or within, IEP PMID:11967071
- recN: acts upstream of or within, IEP PMID:11967071; IMP PMID:6343801
- yiaB: involved in, IBA
- uvrC: involved in, IEA
- pstS: acts upstream of or within, IEP PMID:11967071
- yiaA: acts upstream of or within, IEP PMID:11967071 | involved in, IBA
- cas1 (multifunctional nuclease Cas1): acts upstream of or within, IMP PMID:21219465
- betT: acts upstream of or within, IEP PMID:11967071
- btsT: acts upstream of or within, IEP PMID:11967071
- ybjX: acts upstream of or within, IEP PMID:11967071 | involved in, IBA
- purB: acts upstream of or within, IEP PMID:11967071
- ydiZ: acts upstream of or within, IEP PMID:11967071
- yghG: acts upstream of or within, IEP PMID:11967071
- nanK: acts upstream of or within, IEP PMID:11967071
- asd: acts upstream of or within, IEP PMID:11967071
- xthA: acts upstream of or within, IDA PMID:2429316 | involved in, IBA
- feoA: acts upstream of or within, IEP PMID:11967071 | involved in, IBA
- treA: acts upstream of or within, IEP PMID:11967071
- ygcW: acts upstream of or within, IEP PMID:11967071
- nfeR: acts upstream of or within, IEP PMID:11967071
- ompC: acts upstream of or within, IEP PMID:11967071
- ompA: acts upstream of or within, IEP PMID:11967071
- yjjU: acts upstream of or within, IEP PMID:11967071
- rihC: acts upstream of or within, IEP PMID:11967071
- yiaO: acts upstream of or within, IEP PMID:11967071
- dsdA: acts upstream of or within, IEP PMID:11967071
- yaaY: acts upstream of or within, IMP PMID:23308060
- yfgI: acts upstream of or within, IMP PMID:23308060
- aldB (aldehyde dehydrogenase B): acts upstream of or within, IEP PMID:11967071
- yidQ: acts upstream of or within, IEP PMID:11967071
- feoB: acts upstream of or within, IEP PMID:11967071
- ycfL: acts upstream of or within, IEP PMID:11967071
- deoC: acts upstream of or within, IEP PMID:11967071
- yaiP: acts upstream of or within, IEP PMID:11967071
- ftnA: acts upstream of or within, IEP PMID:11967071
- glgB: acts upstream of or within, IEP PMID:11967071
- yibH: acts upstream of or within, IEP PMID:11967071
- kdgK: acts upstream of or within, IEP PMID:11967071 | involved in, IBA
- umuC: involved in, IEP PMID:10760155; IEA
- srsR: acts upstream of or within, IEP PMID:11967071
- pfkB: acts upstream of or within, IEP PMID:11967071
- ycgB: acts upstream of or within, IEP PMID:11967071
- yhbQ (DNA damage response nuclease YhbQ): acts upstream of or within, EXP PMID:26774489
- gabP: acts upstream of or within, IEP PMID:11967071
- rtcB: involved in, IDA PMID:24218597
- dinB: involved in, IEP PMID:11967071
- fepB: acts upstream of or within, IEP PMID:11967071
- alaA: acts upstream of or within, IMP PMID:20128927
- yedK: involved in, IDA PMID:30554877; IDA PMID:31235915; IDA PMID:31504793; IEA
- arsC: acts upstream of or within, IEP PMID:11967071
- ydeM: acts upstream of or within, IEP PMID:11967071
- ycdY: acts upstream of or within, IEP PMID:11967071
- emrE: acts upstream of or within, IEP PMID:11967071
- yohC: acts upstream of or within, IEP PMID:11967071
- katE: acts upstream of or within, IEP PMID:11967071
- lamB: acts upstream of or within, IEP PMID:11967071
- uspB: acts upstream of or within, IMP PMID:20817623
- narX: acts upstream of or within, IEP PMID:1197071
- mfd: acts upstream of or within, IDA PMID:8465200
- yedF: acts upstream of or within, IEP PMID:11967071
- yhcF: acts upstream of or within, IEP PMID:11967071
- argF: acts upstream of or within, IEP PMID:11967071
- yajQ (nucleotide binding protein YajQ): acts upstream of or within, IMP PMID:23308060
- dinQ: acts upstream of or within, IEP PMID:10760155
- ycjW: acts upstream of or within, IMP PMID:20128927
- yafN (antitoxin YafN): acts upstream of or within, IEP PMID:11967071
- add: acts upstream of or within, IEP PMID:11967071
- insK: acts upstream of or within, IEP PMID:10760155
- gpr: acts upstream of or within, IEP PMID:11967071
- yqiH: acts upstream of or within, IEP PMID:11967071
- ldtD: acts upstream of or within, IEP PMID:11967071
- yadC: acts upstream of or within, IMP PMID:20128927
- malE: acts upstream of or within, IEP PMID:11967071
- dsdX: acts upstream of or within, IEP PMID:11967071
- emrY: acts upstream of or within, IMP PMID:20128927
- thiH: acts upstream of or within, IEP PMID:11967071
- ssuE: acts upstream of or within, IEP PMID:11967071 | involved in, IBA
- rbfA: acts upstream of or within, IMP PMID:18824089
- allR: acts upstream of or within, IEP PMID:11967071
- pstA: acts upstream of or within, IEP PMID:11967071
- nanY: acts upstream of or within, IEP PMID:11967071
- fimB (Type 1 fimbriae regulatory protein FimB): acts upstream of or within, IEP PMID:11967071
- frdA: acts upstream of or within, IEP PMID:11967071
- argB: acts upstream of or within, IEP PMID:11967071
- asnA (asparagine synthetase A): acts upstream of or within, IEP PMID:11967071
- otsA: acts upstream of or within, IEP PMID:11967071
- hyfF (hydrogenase 4 component F): acts upstream of or within, IEP PMID:11967071 | involved in, IBA
- ybfE: acts upstream of or within, IEP PMID:10760155; IMP PMID:30857727
- mglC: acts upstream of or within, IEP PMID:11967071
- yphB: acts upstream of or within, IEP PMID:11967071
- glgA: acts upstream of or within, IEP PMID:11967071
- uvrA: involved in, IBA; IEA

Further genes annotated to more specific terms (70):
exoX, dksA, sbcC, nfi, hupB, mug, rnhB, vsr, dinG, rusA, dnaQ, uvrB, mutY, nudG, xseB, ymfK, recG, recC, nfo, sbcD, uup, priA, ogt, recR, nei,
mutL, dinI, dam, yrfG, sbcB, gph, tag, ycaQ, ruvB, sgbU, polB, rarA, radD, rimK, lhr, phr, recO, mutT, hchA, recB, yoaA, ybaV, helD, ligA, ligB,
yegP, yhbO, polA, ybjD, ssb, ybaZ, radA, alkB, xseA, yebG, ung, rep, apaG, recJ, nth, yafO, topB, ruvA, mutH, uvrD
